GOBP_NEGATIVE_REGULATION_OF_NUCLEOTIDE_BIOSYNTHETIC_PROCESS
Mus musculus, MSigDB 2026.2.Mm, GO biological process

negative regulation of nucleotide biosynthetic process

Exact source: GO:0030809

Members (6):
- Parp1 (poly (ADP-ribose) polymerase family, member 1)
- Entpd1 (ectonucleoside triphosphate diphosphohydrolase 1)
- Atp5if1 (ATP synthase inhibitory factor subunit 1)
- Rd3 (retinal degeneration 3)
- Pid1 (phosphotyrosine interaction domain containing 1)
- Hpca (hippocalcin)
